https://science.sciencemag.org/content/365/6456/eaat7693, dataset: faa3e04654acf5afe80cc00d5692f6e3
Homo sapiens, Enrichr library Enrichr Users Contributed Lists 2020

Set type: gene lists contributed by users
Resource: https://maayanlab.cloud/Enrichr

Genes (1058):
A1BG, AAGAB, ABCA9, ABCB4, ABCB8, ABCC10, ABCG4, ABHD16B, ABTB2, ACADL, ACCS, ACSF3, ADAD2, ADAM11, ADAM9, ADAMTS16, ADK, ADPGK, ADRA2A, ADRA2C, AEBP2, AFAP1, AFAP1L2, AFF3, AGBL2,
AGBL4, AGPAT3, AKAP8, AKAP8L, AKR1B10, AKR1B15, AKT3, ALG9, ALKBH6, AMN, AMN1, AMPD2, ANGPTL4, ANKRD23, ANKRD33B, ANKRD39, ANKRD9, ANO8, ANXA2, ANXA2P2, ANXA4, AP3M1, APC2, APTX, AQP11,
AQR, ARAP3, ARHGAP28, ARHGEF40, ARL6IP6, ARL8B, ARNT2, ARTN, ASB15, ASB4, ASCL4, ASL, ASPDH, ASTE1, ASXL1, ATAD2B, ATE1, ATG16L1, ATG9B, ATP13A1, ATP2B1, ATP2C2, ATP6V1C2, ATP6V1H, ATP8B3,
ATRNL1, AVPR1A, AXIN2, B3GALT4, B3GAT1, BBS4, BCAP29, BCKDK, BCL11B, BCL2L10, BCL2L11, BHLHE22, BLOC1S5, BMP2, BNC2, BNIPL, BOD1, BOD1L2, BRD10, BRD7, BRMS1, BRWD1, BTBD19, BTN1A1, BTN2A1,
BTN2A2, BTN2A3P, C1QA, C1QL1, C1QTNF3, C2CD2L, C3, C7, CAB39L, CABP5, CACNA1C, CACNA2D3, CADM2, CALCR, CALHM1, CALHM3, CALM2, CALML4, CAPN13, CAPN8, CARNS1, CASKIN2, CC2D2A, CCDC169, CCDC169-SOHLH2,
CCDC174, CCDC43, CCDC77, CCL15, CCL23, CCNA1, CCNJ, CCR5, CCSER1, CD151, CD2, CD209, CD248, CD276, CD33, CD4, CD81, CD93, CDC123, CDC25A, CDC42SE1, CDCA5, CDH10, CDH23, CDK12,
CDK5, CDK5R2, CDKN2A, CDKN2B, CDS2, CEACAM19, CELF1, CEND1, CENPO, CEP120, CEP170, CERS1, CFAP263, CFL1, CGREF1, CHD1L, CHD4, CHDH, CHID1, CHORDC1, CHST9, CHTF18, CISD1, CITED2, CLCA1,
CLCF1, CLCNKA, CLCNKB, CLEC1A, CLEC4G, CLIC5, CLMN, CLN6, CLNS1A, CLVS1, CMIP, CMTM7, CNGA3, CNNM3, CNNM4, CNTN3, CNTN5, CNTNAP4, COG4, COG5, COL15A1, COL16A1, COL24A1, COMMD10, COMMD2,
COMP, COPB2, COPRS, COPS7B, COPZ1, COPZ2, CORO2B, COX7A1, CRB1, CRHR1, CRLF1, CRTC1, CRX, CRYBA4, CSF3R, CSMD3, CSNK2A2, CSRNP2, CTAGE1, CTAGE15, CTAGE4, CTAGE6, CTAGE8, CTAGE9, CTNNA2,
CTNNAL1, CTNNB1, CXCR1, CXXC4, CYB5D1, CYFIP1, CYP2E1, DACH1, DAPK2, DBN1, DBT, DCP1B, DDA1, DDX10, DDX11, DDX11L8, DDX12P, DDX19A, DDX43, DEFB113, DEFB115, DEFB119, DEFB123, DEFB124, DEGS2,
DENND1A, DENND3, DEPDC1, DHRS13, DHRS2, DHX36, DICER1, DIDO1, DIO3, DISC1, DKK2, DLK2, DMRT1, DNAAF1, DNAAF3, DNAH11, DNAH5, DNAJA1, DNAJC21, DNALI1, DNLZ, DNM1, DPAGT1, DPH5, DPP8,
DPP9, DPY19L3, DRD3, DTHD1, DTNA, DUS1L, DUS4L, DUSP8, DUT, DYNC1LI1, DYRK1A, DYRK1B, DYRK3, EBNA1BP2, ECT2, EDN1, EEF2K, EFTUD2, EHBP1, EHD3, EIF2AK4, EIF2B3, EIF2D, EIF4E3, ELAVL4,
ENAH, ENO1, EPB41L4A, EPM2A, ERBB3, ERC2, ESCO2, ESM1, ESPN, ESR2, ETV6, EVL, EXD2, EXOC4, EXOC8, FAM107A, FAM170A, FAM187B, FAM20C, FANCI, FBL, FBLN5, FBXL17, FBXL20, FBXL7,
FBXO25, FBXO30, FBXO5, FBXW8, FCER2, FCHSD1, FGF4, FILIP1, FLT1, FNBP4, FOLR2, FOLR3, FOS, FOSL1, FOXN2, FSTL3, FUT8, FXR2, FYTTD1, GABPB2, GABRB3, GALNT7, GAMT, GAPT, GBE1,
GCFC2, GCH1, GDF1, GFAP, GFRA1, GFY, GGT1, GGT2P, GGT3P, GGTLC1, GGTLC2, GGTLC3, GIPR, GJB6, GJC1, GJD2, GJD4, GLRA3, GNAI2, GNB1L, GNGT1, GOLIM4, GPA33, GPAM, GPLD1,
GPM6A, GPR180, GRIK3, GRINA, GRK6, GRM8, GSG1L, GSTA1, GSTA2, GSTA3, GSTA5, GTF2A1, GTF2E1, GTPBP3, GYPC, HADHA, HADHB, HAND1, HCN2, HDC, HEPHL1, HIGD2A, HIGD2B, HIPK2, HIPK4,
HMGA2, HMGB2, HMGN1, HMOX2, HNRNPD, HNRNPL, HPCAL4, HPSE, HS3ST2, HS3ST4, HSD17B4, HSPB2, HTR1D, HTR5A, HTRA4, HTT, HYAL2, HYAL3, HYDIN, IBTK, ICAM5, IER2, IFRD2, IGFBP2, IGFL2,
IGFL3, IGFL4, IGSF21, IGSF6, IL36A, IL4, IMMP2L, INPP5K, INSL6, INTU, IPMK, IPO13, IQCF1, IQSEC3, IRGM, ISCA1, ISL1, JMJD4, JOSD2, JPH1, KANSL1, KANSL1L, KAT8, KCNAB1, KCNJ3,
KCNK10, KCNK7, KCNN1, KCTD17, KCTD6, KCTD7, KDM1A, KIAA0040, KIAA1217, KIAA1549, KIF17, KIF18A, KIF3A, KIF3B, KIFAP3, KIRREL3, KLHL22, KPTN, KRAS, KRT80, KRTAP3-3, KRTAP4-11, KRTAP4-12, KRTAP4-3, KRTAP4-5,
KRTAP4-6, KRTAP4-7, KSR2, KTN1, L2HGDH, LACTB2, LARP1B, LAYN, LEF1, LEKR1, LETMD1, LGI1, LINC02210-CRHR1, LINGO2, LITAF, LMAN2L, LMNB1, LMO7, LMOD2, LRCH1, LRCH3, LRFN2, LRRC39, LRRC3B, LRRC4,
LRRC45, LRRC47, LRRC52, LRRC58, LSAMP, LUZP2, LY6D, LYZL4, MAD1L1, MAGEL2, MAML3, MAP1A, MAP3K11, MAPK10, MAPKAP1, MAPKAPK2, MAST2, MATN2, MBTD1, MCM3, MCOLN1, ME1, MEA1, MED1, MED30,
MED31, MED6, MEF2A, MEF2C, MEOX1, METTL15, METTL15P1, METTL9, MGST3, MIA2, MIEF2, MIOS, MKLN1, MLANA, MLLT11, MMP14, MMP17, MNAT1, MOB2, MPV17L2, MRGPRX2, MRGPRX3, MROH8, MRPL11, MRPL14,
MRPL16, MRPL19, MRPL52, MRPS17, MSANTD1, MSI1, MUS81, MYADML2, MYBL2, MYCT1, MYH13, MYO3A, MYRF, NAA30, NAA60, NAALADL1, NAB2, NABP2, NACC1, NAIP, NAMPT, NANOS2, NAPA, NAT1, NAT2,
NBEA, NCAM2, NCEH1, NCOA3, NCS1, NDNF, NDUFS3, NDUFS7, NEK11, NEK4, NELL1, NFAT5, NFATC2, NFXL1, NKX2-1, NKX2-8, NLGN1, NLRP14, NMRAL1, NMRK1, NOAZFP, NOB1, NOP56, NOTUM, NPAS1,
NPNT, NPPC, NQO1, NR1I2, NR3C2, NRCAM, NRXN2, NT5C1A, NUDT5, NUP160, NUP93, OAF, OLAH, OLFML3, OOEP, OR10A2, OR10A5, OR10AG1, OR10D3, OR10G3, OR10Q1, OR11G2, OR2B2, OR2B6, OR2J1,
OR2J2, OR2J3, OR2T6, OR4A5, OR4A8, OR4D6, OR51B2, OR52I1, OR52I2, OR5A1, OR5A2, OR5AN1, OR5AR1, OR5AS1, OR5D18, OR5I1, OR5M1, OR5M10, OR5M11, OR5M3, OR5M8, OR5M9, OR5T1, OR5T2, OR5T3,
OR5W2, OR6F1, OR8B2, OR8B3, OR8D1, OR8G5, OR8H1, OR8H2, OR8H3, OR8I2, OR8K5, OSM, OTOA, OXSM, PARK7, PARP10, PAXIP1, PBK, PBX3, PCBP1, PCBP2, PCDH1, PCDH10, PCDH17, PCDH9,
PDE10A, PDE6D, PDHA2, PDIA3, PEG10, PENK, PGBD1, PGBD2, PGF, PGRMC2, PHF12, PHF21A, PHKG1, PHYHIP, PIAS1, PIK3CG, PIPOX, PIWIL2, PLA2G4D, PLBD2, PLD3, PLEC, PLK3, PLXNA2, PNLIPRP1,
PNMA1, PNPLA5, POGLUT1, POLD4, POLG, POLR1D, POLR2H, PPFIA2, PPIG, PPIP5K1, PPIP5K2, PPP1CA, PPP1R16B, PPP2R1B, PPP2R2D, PPP2R3A, PRICKLE1, PRKAR1B, PRKCH, PRKD1, PROCR, PROM1, PRPH, PRPS1L1, PRRC1,
PRSS8, PSAP, PSD3, PSMB3, PSMB6, PSMC3, PSMG1, PTCH2, PTMA, PTPN13, PTPRD, PTPRH, PTRHD1, PXK, PYCR1, QKI, RAB27B, RAB6B, RAD23B, RAD9A, RAI1, RAPSN, RASGEF1C, RASGRP4, RASSF1,
RAX, RBP1, RBP2, RCL1, RELA, RELL2, REM1, RERE, REST, RFNG, RFX2, RFX3, RGCC, RGS12, RGS18, RHOC, RHOT1, RIMS1, RIN1, RING1, RIT1, RND3, RNF130, RNF139, RNF151,
RNF7, ROBO1, ROPN1, ROPN1B, RP1L1, RPL15, RPL30, RPN2, RPP25L, RPS6KL1, RPS8, RSAD1, RTP1, RUFY4, SAC3D1, SAMD7, SASS6, SAT2, SCARF2, SCN2B, SCRT1, SDR42E2, SDS, SDSL, SEMA4B,
SEMA4C, SEMA5A, SEMA6D, SENP3, SERGEF, SERPINA1, SERPINB6, SERPINI1, SERTAD1, SERTAD3, SESN3, SEZ6, SF3B3, SFSWAP, SFT2D2, SFTPC, SGCE, SGCZ, SH3BGRL2, SH3BP2, SH3PXD2A, SH3RF1, SHBG, SHPRH, SIDT1,
SIGLEC6, SIPA1, SKAP2, SLC12A1, SLC12A8, SLC15A5, SLC22A1, SLC22A12, SLC22A8, SLC24A1, SLC24A2, SLC24A3, SLC25A22, SLC25A24, SLC25A28, SLC25A3, SLC25A31, SLC29A2, SLC2A13, SLC2A14, SLC2A3, SLC2A8, SLC30A7, SLC35B1, SLC35F2,
SLC35G3, SLC35G4, SLC35G5, SLC35G6, SLC38A6, SLC39A13, SLC4A2, SLC7A9, SLIT2, SLITRK5, SMIM3, SMOC2, SMOX, SNAPC3, SNRNP70, SNTG1, SNX13, SNX32, SOHLH2, SOS2, SOX12, SOX6, SP9, SPATA7, SPEF1,
SPI1, SPICE1, SPINK4, SREBF1, SSH3, SSR2, ST3GAL2, ST3GAL3, ST3GAL5, ST7, STEAP4, STK38L, STMN4, STON1, STON1-GTF2A1L, STOX2, STRN, STX4, SUFU, SUGP2, SULF2, SUMF2, SWI5, SYCE1, SYNE4,
SYT1, SYT5, SYTL1, TAAR2, TAF1C, TAF4, TAF4B, TANK, TARBP2, TAS2R19, TAS2R20, TAS2R30, TAS2R31, TAS2R33, TAS2R36, TAS2R43, TAS2R45, TAS2R46, TAS2R50, TBC1D10C, TBXAS1, TCEA3, TCF12, TCF4, TECPR2,
TECTB, TENM4, TET2, TFAM, TFCP2, TFF3, TGFA, THAP4, THY1, TIPARP, TLE1, TM2D2, TMBIM6, TMCO1, TMED9, TMEM132D, TMEM167B, TMEM18, TMEM222, TMEM253, TMEM26, TMEM39A, TMEM52, TMEM59L, TMEM63B,
TMPRSS2, TMT1B, TMTC4, TNFRSF14, TNP1, TNRC6C, TNS1, TOM1L2, TP63, TPH1, TPH2, TPSAB1, TPSB2, TPST1, TRABD, TRAM1, TRAPPC9, TREM1, TREML2, TRIM29, TRIM43, TRIM43B, TRIM49, TRIM49B, TRIM49C,
TRIM49D1, TRIM49D2, TRIM51, TRIM51G, TRIM64, TRIM64B, TRIM64C, TRIM66, TRIM77, TRIML2, TRIP10, TRMT13, TROAP, TRPV4, TSPYL1, TSPYL6, TTC39A, TTC39C, TTC4, TTC9B, TULP4, TXLNB, TXNDC5, U2SURP, UBE2V2,
UBE3A, UBN2, UBXN1, UBXN2A, UGT2A1, UGT2A2, ULK4, UPF1, UQCRFS1, UQCRFS1P1, UTP18, VCL, VKORC1, VPS51, VTI1A, VWA3A, VWA5A, VWC2L, WASL, WDR25, WDR46, WDTC1, WNT10A, WNT5A, WNT6,
WWOX, WWP2, XKR9, YBX2, YTHDF1, ZFAND6, ZNF106, ZNF107, ZNF184, ZNF207, ZNF208, ZNF280D, ZNF423, ZNF486, ZNF506, ZNF608, ZNF646, ZNF668, ZNF679, ZNF722, ZNF729, ZNF735, ZNF770, ZNF787, ZNF800,
ZNF804A, ZNF804B, ZNF880, ZNF91, ZNF99, ZNHIT6, ZSCAN22, ZXDC
